Compound: PD138809
Species: Homo sapiens
Database: Probes & Drugs

Targets (5):
- HDAC2 (histone deacetylase 2): covalent
- HDAC3 (histone deacetylase 3): covalent
- HDAC6 (histone deacetylase 6): covalent
- HDAC8 (histone deacetylase 8): covalent
- HDAC1 (histone deacetylase 1): covalent
